PMC9882319-media-14.csv--foreskin Down Genes 203
Homo sapiens, Enrichr library Rummagene signatures

Study: PMC9882319
Set type: gene sets mined from supplementary tables of open-access papers
Resource: https://rummagene.com/

Labelled down (182):
GPR68, CHST5, GDF15, SLC2A10, C5AR2, BPGM, KRT8, CAPN2, XYLT2, ABHD2, LRRN1, NPR3, PTHLH, HNF4G, KDELR3, SAA2, PGPEP1, TRPS1, VNN1, TMEM178B, GLCCI1, HACD4, AXL, SDK2, BMPR1B,
FN3K, LOXL2, PTCHD4, ADH7, LGALS1, PDPN, EGFL6, CCDC68, STON1-GTF2A1L, PLCD3, TGM2, MRAS, AGR2, VCAN, TGFB3, ZNF704, P3H3, KCNN4, FBN1, CUEDC1, GABRA3, SAT1, GLRX, SPON2, ABO,
SLC2A12, PIP, LY75-CD302, PORCN, RBMS2, CSPG4, GPC1, CHST6, ABHD11, LAMB3, RARB, P4HA2, DAGLA, ICAM5, CFH, CYP2U1, GLIPR1, FGF1, HDAC9, POPDC3, IQSEC1, LBH, TSPAN13, TMPRSS11D, ACSL5,
DDIT4L, TM4SF1, THEMIS2, GRIA3, ICAM1, PLAC8, CTSZ, RUNX1, KRT19, TBX1, C3, SDK1, KCP, FBXO2, SEMA7A, GATA6, PDZRN3, CHST2, MYRF, TNS3, SAA1, CRISPLD1, CX3CL1, WIPF1, TNFRSF21,
PLPP2, SPRY2, MYL9, LMCD1, ABCA2, PTPRH, VIM, FOXE1, TMEM132A, SLAMF9, SLC16A3, CCND1, TFPI, UGDH, B3GALT5, RUSC2, VSTM2L, MAPK10, STON1, NTN1, ORAI2, DMTN, PAQR8, MMP14, RTP4,
PGAP6, SPHK1, KHDRBS3, NDN, LTBP2, MUC5B, ENO2, PLOD2, SNTB1, CRIP2, MILR1, FAM107B, RND1, PRSS12, NEXN, COL1A1, LEMD1, LY75, ZNF608, CHPT1, KCNMA1, PTPRN2, CCN2, MTARC2, LPXN,
CCN1, MMP2, CBFA2T3, ZNF648, CYGB, CYP1B1, B4GALT5, TGFB2, SHANK2, SLC16A2, NINL, C2CD4A, TAGLN, TSPAN1, MYADM, ADAMTSL3, FAM114A1, KRT18, SIRPA, ADGRB1, CUX2, UBXN10, SLC1A1, MRC2, IP6K3,
EEF1A2, COX6B2, LIF, TSPAN5, WNT5B, CKB, CDK18
